Curated Gene Ontology annotations of one organism
Evidence codes: EXP inferred from experiment; IC inferred by curator; IDA direct assay; IEP expression pattern; IGI genetic interaction; IMP mutant phenotype; IPI physical interaction; ISS sequence or structural similarity; NAS non-traceable author statement

ADP binding (molecular function, GO:0043531)
- kin-2b (Kinesin-2b): enables, ISS
- kin-2a (Kinesin-2a): enables, IDA PMID:18463165

ATP binding (molecular function, GO:0005524)
- kin-2a: enables, IC PMID:18463165

actin binding (molecular function, GO:0003779)
- GL50803_006430 (14-3-3 protein): enables, IDA PMID:24728194; enables, IDA PMID:28932813

cytoskeletal protein binding (molecular function, GO:0008092)
- GL50803_005358 (Aurora kinase): enables, IPI with UniProtKB:E2RU10 PMID:27859890

ditrans,polycis-polyprenyl diphosphate synthase [(2E,6E)-farnesyl diphosphate specific] activity (molecular function, GO:0045547)
- UPPS (Di-trans,poly-cis-undecaprenyl-diphosphate synthase): enables, IDA PMID:28842490

ditrans,polycis-undecaprenyl-diphosphate synthase [(2E,6E)-farnesyl-diphosphate specific] activity (molecular function, GO:0008834)
- UPPS: enables, EXP PMID:28842490; enables, EXP PMID:20308470

fructose-bisphosphate aldolase activity (molecular function, GO:0004332)
- fba (Fructose-bisphosphate aldolase): enables, EXP PMID:31409864; enables, EXP PMID:17166851; enables, EXP PMID:19236002

gamma-tubulin binding (molecular function, GO:0043015)
- GL50803_0012057 (Gamma-tubulin small complex component GCP3): enables, IDA PMID:30318753
- GL50803_0017429 (Gamma-tubulin small complex component GCP2): enables, IDA PMID:30318753

identical protein binding (molecular function, GO:0042802)
- EB1 (End-binding protein 1): enables, IDA PMID:24828878
- GL50803_006430: enables, IDA PMID:16368691; enables, IDA PMID:24658679; enables, IDA PMID:28932813

kinase binding (molecular function, GO:0019900)
- GL50803_006430: enables, IPI with UniProtKB:A8B498 PMID:22452640

magnesium ion binding (molecular function, GO:0000287)
- kin-2b: enables, ISS
- kin-2a: enables, IDA PMID:18463165

microtubule plus-end binding (molecular function, GO:0051010)
- EB1: enables, IDA PMID:24828878; enables, IDA PMID:18590831

phosphoprotein binding (molecular function, GO:0051219)
- GL50803_006430: enables, IDA PMID:19733174; enables, IDA PMID:16368691

phosphoserine residue binding (molecular function, GO:0050815)
- GL50803_006430: enables, IDA PMID:26551337

plus-end-directed microtubule motor activity (molecular function, GO:0008574)
- kin-2b: enables, IC PMID:18463165
- kin-2a: enables, IC PMID:18463165

protein binding (molecular function, GO:0005515)
- EB1: enables, IPI with UniProtKB:E2RTQ7 PMID:27859890; enables, IPI with UniProtKB:P38413 PMID:19953272; enables, IPI with UniProtKB:A8BIQ0 PMID:19953272
- GL50803_0017143 (Pyruvate kinase): enables, IPI with UniProtKB:E2RU97 PMID:22452640
- plk (Serine/threonine-protein kinase PLK): enables, IPI with UniProtKB:Q969B0 PMID:35772734
- GL50803_00112076 (non-specific serine/threonine protein kinase): enables, IPI with UniProtKB:E2RU97 PMID:22452640
- GL50803_005358: enables, IPI with UniProtKB:E2RU10 PMID:27859890
- GL50803_008358 (Uncharacterized protein): enables, IPI with UniProtKB:E2RU10 PMID:19953272
- GL50803_0016322 (Neurogenic locus notch homolog protein): enables, IPI with UniProtKB:E2RU10 PMID:19953272
- GL50803_00114218 (Tubulin gamma chain): enables, IPI with UniProtKB:A8BFK8 PMID:30318753; enables, IPI with UniProtKB:A0A644F7M7 PMID:30318753; enables, IPI with UniProtKB:E2RU10 PMID:30318753
- fba: enables, IPI with UniProtKB:E2RU97 PMID:22452640
- GL50803_006430: enables, IPI with UniProtKB:A8BPA7 PMID:22452640; enables, IPI with UniProtKB:A8B2U2 PMID:22452640; enables, IPI with UniProtKB:A8BZ76 PMID:22452640
- GL50803_0012057: enables, IPI with UniProtKB:A0A644F0Y1 PMID:30318753
- GL50803_0022165 (mitogen-activated protein kinase kinase): enables, IPI with UniProtKB:E2RU97 PMID:22452640
- GL50803_0011327 (Uncharacterized protein): enables, IPI with UniProtKB:E2RU10 PMID:19953272
- GL50803_0017429: enables, IPI with UniProtKB:A0A644F0Y1 PMID:30318753

protein homodimerization activity (molecular function, GO:0042803)
- EB1: enables, IDA PMID:24828878
- GL50803_006430: enables, IDA PMID:16368691; enables, IDA PMID:24658679; enables, IDA PMID:28932813

protein kinase activity (molecular function, GO:0004672)
- plk: enables, IDA PMID:35772734

protein serine kinase activity (molecular function, GO:0106310)
- GL50803_005358: enables, EXP PMID:27859890

protein serine/threonine kinase activity (molecular function, GO:0004674)
- plk: enables, IDA PMID:33789729
- GL50803_005358: enables, IDA PMID:27859890; enables, ISS

protein-glycine ligase activity (molecular function, GO:0070735)
- GL50803_008456 (Tubulin tyrosine ligase-like 3): enables, IDA PMID:21135098

structural constituent of cytoskeleton (molecular function, GO:0005200)
- GL50803_0016343 (Median body protein): enables, IMP PMID:22247266

9+2 motile cilium (cellular component, GO:0097729)
- GL50803_0010529 (BBSome complex member BBS4 homolog): located in, IDA PMID:31855176
- kin-2b: located in, IDA PMID:31855176; located in, IDA PMID:18463165
- GL50803_0017251 (Intraflagellar transport protein 140): located in, IDA PMID:31855176
- GL50803_0087817 (Intraflagellar transport protein 121): located in, IDA PMID:31855176
- GL50803_0017105 (Intraflagellar transport protein 172): located in, IDA PMID:31855176
- EB1: located in, IDA PMID:19953272; located in, IDA PMID:17766466; located in, IDA PMID:18590831
- GL50803_009098 (Intraflagellar transport protein 54): located in, IDA PMID:31855176
- GL50803_0015428 (Intraflagellar transport protein 81): located in, IDA PMID:31855176
- GL50803_008146 (BBSome complex member BBS5 homolog): located in, IC PMID:31855176
- GL50803_0016375 (Intraflagellar transport protein 56): located in, IDA PMID:31855176
- kin-2a: located in, IDA PMID:18463165; located in, IDA PMID:31855176
- GL50803_0016322: located in, IDA PMID:19953272
- GL50803_00114218: located in, IDA PMID:10928459
- GL50803_0016660 (Intraflagellar transport protein 88): located in, IDA PMID:31855176
- GL50803_009750 (Intraflagellar transport protein 74/72): located in, IDA PMID:31855176
- GL50803_0016547 (Intraflagellar transport protein 122): located in, IDA PMID:31855176
- GL50803_0016707 (Intraflagellar transport protein 38): located in, IDA PMID:31855176
- GL50803_0012057: located in, IDA PMID:30318753
- GL50803_0014713 (Intraflagellar transport protein 57): located in, IDA PMID:31855176
- kin-13 (Kinesin-like protein KIN-13): located in, IDA PMID:17766466; located in, IDA PMID:31855176
- GL50803_0017223 (Intraflagellar transport protein 80): located in, IDA PMID:31855176
- GL50803_0017429: located in, IDA PMID:30318753

axoneme (cellular component, GO:0005930)
- kin-2b: located in, IDA PMID:31855176; located in, IDA PMID:18463165
- GL50803_0017251: located in, IDA PMID:18463165; located in, IDA PMID:31855176
- GL50803_0087817: located in, IDA PMID:31855176
- GL50803_0017105: located in, IDA PMID:31855176
- EB1: located in, IDA PMID:19953272; located in, IDA PMID:18590831
- plk: located in, IDA PMID:35772734; located in, IDA PMID:33789729
- GL50803_009098: located in, IDA PMID:31855176
- GL50803_0015428: located in, IDA PMID:31855176; located in, IDA PMID:18463165
- GL50803_005358: NOT located in, IDA PMID:17964578
- GL50803_008146: located in, IDA PMID:31855176
- GL50803_0016375: located in, IDA PMID:31855176
- kin-2a: located in, IDA PMID:31855176; located in, IDA PMID:18463165
- GL50803_0016322: located in, IDA PMID:19953272
- GL50803_00114218: located in, IDA PMID:30318753
- GL50803_0016660: located in, IDA PMID:31855176
- GL50803_006430: located in, IDA PMID:28932813
- GL50803_009750: located in, IDA PMID:31855176
- GL50803_0016547: located in, IDA PMID:31855176
- GL50803_0016707: located in, IDA PMID:31855176
- GL50803_0012057: located in, IDA PMID:30318753
- GL50803_0014713: located in, IDA PMID:31855176
- kin-13: located in, IDA PMID:31855176; located in, IDA PMID:17766466
- GL50803_0017223: located in, IDA PMID:31855176
- GL50803_0017429: located in, IDA PMID:30318753

centrosome (cellular component, GO:0005813)
- GL50803_005358: located in, IDA PMID:17964578
- GL50803_00114218: located in, IDA PMID:30318753

ciliary basal body (cellular component, GO:0036064)
- kin-2b: located in, IDA PMID:31855176
- GL50803_0017251: located in, IDA PMID:31855176
- GL50803_0087817: located in, IDA PMID:31855176
- GL50803_0017105: located in, IDA PMID:31855176
- plk: located in, IDA PMID:35772734
- GL50803_009098: located in, IDA PMID:31855176
- GL50803_0015428: located in, IDA PMID:31855176
- GL50803_0016375: located in, IDA PMID:31855176
- kin-2a: located in, IDA PMID:31855176
- GL50803_00114218: located in, IDA PMID:10928459
- GL50803_0016660: located in, IDA PMID:31855176
- GL50803_009750: located in, IDA PMID:31855176
- GL50803_0016547: located in, IDA PMID:31855176
- GL50803_0016707: located in, IDA PMID:31855176
- GL50803_0012057: located in, IDA PMID:30318753
- GL50803_0014713: located in, IDA PMID:31855176
- kin-13: located in, ISS
- GL50803_0017223: located in, IDA PMID:31855176
- GL50803_0017429: located in, IDA PMID:30318753

ciliary pocket collar (cellular component, GO:1990900)
- GL50803_0010529: located in, IDA PMID:31855176
- kin-2b: located in, IDA PMID:18463165; located in, IDA PMID:31855176
- GL50803_0017251: located in, IDA PMID:31855176; located in, IDA PMID:18463165
- GL50803_0087817: located in, IDA PMID:31855176
- GL50803_0017105: located in, IDA PMID:31855176
- EB1: located in, IDA PMID:17766466
- GL50803_009098: located in, IDA PMID:31855176
- GL50803_0015428: located in, IDA PMID:31855176; located in, IDA PMID:18463165
- GL50803_0016375: located in, IDA PMID:31855176
- kin-2a: located in, IDA PMID:31855176; located in, IDA PMID:18463165
- GL50803_0016660: located in, IDA PMID:31855176
- GL50803_009750: located in, IDA PMID:31855176
- GL50803_0016547: located in, IDA PMID:31855176
- GL50803_0016707: located in, IDA PMID:31855176
- GL50803_0014713: located in, IDA PMID:31855176
- GL50803_0017223: located in, IDA PMID:31855176

ciliary tip (cellular component, GO:0097542)
- kin-2b: located in, IDA PMID:31855176; located in, IDA PMID:18463165
- GL50803_0017251: located in, IDA PMID:18463165; located in, IDA PMID:31855176
- GL50803_0087817: located in, IC PMID:31855176
- GL50803_0017105: located in, IDA PMID:31855176
- EB1: located in, IDA PMID:17766466; located in, IDA PMID:27859890
- plk: located in, IDA PMID:35772734; located in, IDA PMID:33789729
- GL50803_009098: located in, IDA PMID:31855176
- GL50803_0015428: located in, IDA PMID:18463165; located in, IDA PMID:31855176
- GL50803_0016375: located in, IDA PMID:31855176
- kin-2a: located in, IDA PMID:31855176; located in, IDA PMID:18463165
- GL50803_0016660: located in, IDA PMID:31855176
- GL50803_009750: located in, IDA PMID:31855176
- GL50803_0016547: located in, IDA PMID:31855176
- GL50803_0016707: located in, IDA PMID:31855176
- GL50803_0014713: located in, IDA PMID:31855176
- GL50803_0017223: located in, IDA PMID:31855176

cilium (cellular component, GO:0005929)
- GL50803_0015428: located in, IDA PMID:31855176
- GL50803_0016322: located in, IDA PMID:19953272

cytoplasm (cellular component, GO:0005737)
- EB1: located in, IDA PMID:24828878
- GL50803_006430: located in, IDA PMID:16368691; located in, IDA PMID:19733174; located in, IDA PMID:19861170
- Ago (Protein argonaute): located in, ISS
- GL50803_0015106 (Importin beta): located in, IDA PMID:31672613

cytoskeleton (cellular component, GO:0005856)
- EB1: located in, IDA PMID:30318753
- GL50803_006430: located in, IDA PMID:28932813

distal portion of axoneme (cellular component, GO:0120135)
- EB1: located in, IDA PMID:17766466

endoplasmic reticulum (cellular component, GO:0005783)
- GL50803_005358: NOT located in, IDA PMID:17964578
- GL50803_006430: located in, IDA PMID:28932813

gamma-tubulin small complex (cellular component, GO:0008275)
- GL50803_00114218: part of, IDA PMID:30318753
- GL50803_0012057: part of, IDA PMID:30318753
- GL50803_0017429: part of, IDA PMID:30318753

intraciliary transport particle A (cellular component, GO:0030991)
- GL50803_0017251: part of, IC PMID:31855176
- GL50803_0087817: part of, IC PMID:31855176
- GL50803_0016547: part of, IC PMID:31855176

intraciliary transport particle B (cellular component, GO:0030992)
- GL50803_0017105: part of, IC PMID:31855176
- GL50803_009098: part of, IC PMID:31855176
- GL50803_0015428: part of, IC PMID:31855176
- GL50803_0016375: part of, IC PMID:31855176
- GL50803_0016660: part of, IC PMID:31855176
- GL50803_009750: part of, IC PMID:31855176
- GL50803_0016707: part of, IC PMID:31855176
- GL50803_0014713: part of, IC PMID:31855176
- GL50803_0017223: part of, IC PMID:31855176

kinetochore (cellular component, GO:0000776)
- kin-13: located in, IDA PMID:17766466

left anterior basal body (cellular component, GO:1902671)
- plk: located in, IDA PMID:33789729

left anterior flagellum (cellular component, GO:0097554)
- plk: located in, IDA PMID:33789729; located in, IDA PMID:35772734

left caudal basal body (cellular component, GO:1902677)
- plk: located in, IDA PMID:33789729

left caudal flagellum (cellular component, GO:0097560)
- plk: located in, IDA PMID:33789729

left posteriolateral basal body (cellular component, GO:1902673)
- plk: located in, IDA PMID:33789729

left posteriolateral flagellum (cellular component, GO:0097556)
- plk: located in, IDA PMID:33789729
- GL50803_00114218: located in, IDA PMID:10928459

left ventral basal body (cellular component, GO:1902675)
- plk: located in, IDA PMID:33789729

left ventral flagellum (cellular component, GO:0097558)
- plk: located in, IDA PMID:33789729
- GL50803_00114218: located in, IDA PMID:10928459

median body (cellular component, GO:0097568)
- EB1: located in, IDA PMID:19953272; located in, IDA PMID:24828878; located in, IDA PMID:17766466
- plk: located in, IDA PMID:35772734; located in, IDA PMID:33789729
- GL50803_005358: located in, IDA PMID:27859890; located in, IDA PMID:17964578
- GL50803_00114218: located in, IDA PMID:30318753
- GL50803_0016343: located in, IDA PMID:22206034; located in, IDA PMID:22247266
- GL50803_0012057: located in, IDA PMID:30318753
- kin-13: located in, IDA PMID:17766466; located in, IDA PMID:31855176
- GL50803_0017429: located in, IDA PMID:30318753

membrane (cellular component, GO:0016020)
- plk: located in, IDA PMID:33789729

microtubule organizing center (cellular component, GO:0005815)
- GL50803_00114218: located in, IDA PMID:30318753

microtubule plus-end (cellular component, GO:0035371)
- EB1: located in, IDA PMID:24828878; located in, IDA PMID:17766466

mitosome (cellular component, GO:0032047)
- GL50803_005358: NOT located in, IDA PMID:17964578

mitotic spindle (cellular component, GO:0072686)
- EB1: located in, IDA PMID:24828878; located in, IDA PMID:27859890; located in, IDA PMID:17766466
- plk: located in, IDA PMID:33789729
- GL50803_00114218: located in, IDA PMID:30318753

motile cilium (cellular component, GO:0031514)
- GL50803_005358: located in, IDA PMID:17964578
- GL50803_006430: located in, IDA PMID:28932813

nuclear envelope (cellular component, GO:0005635)
- EB1: located in, IDA PMID:24828878
- GL50803_006430: located in, IDA PMID:28932813

nuclear envelope lumen (cellular component, GO:0005641)
- GL50803_0015106: located in, IDA PMID:31672613

nuclear membrane (cellular component, GO:0031965)
- EB1: located in, IDA PMID:19953272; located in, IDA PMID:24828878; located in, IDA PMID:27859890
- GL50803_005358: located in, IDA PMID:27859890

nucleus (cellular component, GO:0005634)
- GL50803_005358: located in, IDA PMID:17964578
- GL50803_006430: located in, IDA PMID:16368691; located in, IDA PMID:19733174; located in, IDA PMID:21135098
- GL50803_0015106: located in, IDA PMID:31672613

right anterior basal body (cellular component, GO:1902672)
- plk: located in, IDA PMID:33789729

right anterior flagellum (cellular component, GO:0097555)
- plk: located in, IDA PMID:33789729; located in, IDA PMID:35772734

right caudal basal body (cellular component, GO:1902678)
- plk: located in, IDA PMID:33789729

right caudal flagellum (cellular component, GO:0097561)
- plk: located in, IDA PMID:33789729

right posteriolateral basal body (cellular component, GO:1902674)
- plk: located in, IDA PMID:33789729

right posteriolateral flagellum (cellular component, GO:0097557)
- plk: located in, IDA PMID:33789729
- GL50803_00114218: located in, IDA PMID:10928459

right ventral basal body (cellular component, GO:1902676)
- plk: located in, IDA PMID:33789729

right ventral flagellum (cellular component, GO:0097559)
- plk: located in, IDA PMID:33789729
- GL50803_00114218: located in, IDA PMID:10928459

spindle (cellular component, GO:0005819)
- GL50803_005358: located in, IDA PMID:27859890; located in, IDA PMID:17964578
- GL50803_006430: located in, IDA PMID:28932813
- kin-13: located in, IDA PMID:17766466

spindle microtubule (cellular component, GO:0005876)
- GL50803_005358: located in, IDA PMID:27859890; located in, IDA PMID:17964578

spindle pole (cellular component, GO:0000922)
- GL50803_005358: located in, IDA PMID:17964578

ventral disc (cellular component, GO:0097597)
- EB1: NOT located in, IDA PMID:17766466
- plk: located in, IDA PMID:33789729
- GL50803_005358: located in, IDA PMID:17964578
- kin-13: located in, IDA PMID:31855176

ventral disc crossbridge (cellular component, GO:0097595)
- GL50803_0016343: NOT located in, IDA PMID:22247266

ventral disc dorsal microribbon (cellular component, GO:0097594)
- GL50803_0016343: NOT located in, IDA PMID:22247266

ventral disc lateral crest (cellular component, GO:0097591)
- GL50803_0016343: located in, IDA PMID:22206034

ventral disc microtubule array (cellular component, GO:0097593)
- GL50803_0016343: located in, IDA PMID:22247266; located in, IDA PMID:22206034

ventral disc overlap zone (cellular component, GO:0097592)
- GL50803_0016343: located in, IDA PMID:22247266

MAPK cascade (biological process, GO:0000165)
- GL50803_006430: involved in, ISS

actin cytoskeleton organization (biological process, GO:0030036)
- GL50803_006430: involved in, IMP PMID:28932813

axonemal microtubule depolymerization (biological process, GO:0060404)
- kin-13: involved in, IDA PMID:31855176

axoneme assembly (biological process, GO:0035082)
- GL50803_00114218: involved in, IMP PMID:30318753

cell division (biological process, GO:0051301)
- EB1: involved in, IC PMID:18590831; involved in, IMP PMID:27859890

cell morphogenesis (biological process, GO:0000902)
- kin-13: involved in, IMP PMID:17766466

cilium assembly (biological process, GO:0060271)
- GL50803_0017105: involved in, IC PMID:31855176
- GL50803_008146: involved in, IC PMID:31855176
- kin-2a: involved in, IDA PMID:18463165; involved in, IMP PMID:30379614
- GL50803_0016660: involved in, IC PMID:31855176
- GL50803_009750: involved in, IC PMID:31855176
- GL50803_0014713: involved in, IC PMID:31855176
- GL50803_0017223: involved in, IC PMID:31855176

cytoplasmic microtubule organization (biological process, GO:0031122)
- GL50803_00114218: involved in, IMP PMID:30318753
- GL50803_0012057: involved in, IMP PMID:30318753
- GL50803_0017429: involved in, IMP PMID:30318753

cytoskeleton-dependent intracellular transport (biological process, GO:0030705)
- kin-2b: involved in, IMP PMID:19377039

dolichyl diphosphate biosynthetic process (biological process, GO:0006489)
- UPPS: involved in, IDA PMID:28842490

establishment of cell polarity (biological process, GO:0030010)
- GL50803_006430: involved in, IMP PMID:28932813

intraciliary anterograde transport (biological process, GO:0035720)
- kin-2b: involved in, IC PMID:31855176; involved in, IC PMID:19377039
- GL50803_0017251: involved in, IC PMID:31855176
- GL50803_0087817: involved in, IC PMID:31855176
- GL50803_009098: involved in, IC PMID:31855176
- GL50803_0015428: involved in, IC PMID:31855176
- GL50803_0016375: involved in, IC PMID:31855176
- kin-2a: involved in, NAS PMID:31855176
- GL50803_0016547: involved in, IC PMID:31855176
- GL50803_0016707: involved in, IC PMID:31855176

intraciliary retrograde transport (biological process, GO:0035721)
- GL50803_0017251: involved in, IC PMID:31855176
- GL50803_0087817: involved in, IC PMID:31855176
- GL50803_0016547: involved in, IC PMID:31855176

intraciliary transport (biological process, GO:0042073)
- EB1: involved in, IC PMID:17766466
- kin-2a: involved in, IC PMID:30379614

intraciliary transport involved in cilium assembly (biological process, GO:0035735)
- kin-2b: involved in, IC PMID:31855176; involved in, IMP PMID:19377039
- GL50803_0017251: involved in, IC PMID:31855176
- GL50803_0087817: involved in, IC PMID:31855176
- GL50803_0017105: involved in, IC PMID:31855176
- GL50803_009098: involved in, IC PMID:31855176
- GL50803_0015428: involved in, IC PMID:31855176
- GL50803_0016375: involved in, IC PMID:31855176
- kin-2a: involved in, IC PMID:31855176
- GL50803_0016660: involved in, IC PMID:31855176
- GL50803_009750: involved in, IC PMID:31855176
- GL50803_0016547: involved in, IC PMID:31855176
- GL50803_0016707: involved in, IC PMID:31855176
- GL50803_0014713: involved in, IC PMID:31855176
- GL50803_0017223: involved in, IC PMID:31855176

microtubule cytoskeleton organization (biological process, GO:0000226)
- GL50803_0016343: involved in, IMP PMID:22247266

microtubule cytoskeleton organization involved in mitosis (biological process, GO:1902850)
- GL50803_005358: involved in, IDA PMID:17964578

microtubule nucleation (biological process, GO:0007020)
- EB1: involved in, IMP PMID:30318753
- GL50803_00114218: involved in, IMP PMID:30318753
- GL50803_0012057: involved in, IMP PMID:30318753
- GL50803_0017429: involved in, IMP PMID:30318753

mitotic cell cycle (biological process, GO:0000278)
- EB1: involved in, IDA PMID:17766466; involved in, IMP PMID:24828878
- plk: involved in, IEP PMID:35772734
- GL50803_00114218: involved in, IDA PMID:10928459
- GL50803_0012057: involved in, IDA PMID:30318753
- kin-13: involved in, IDA PMID:17766466
- GL50803_0017429: involved in, IDA PMID:30318753

mitotic cleavage furrow formation (biological process, GO:1903673)
- GL50803_00114218: involved in, IMP PMID:30318753
- GL50803_0017429: involved in, IMP PMID:30318753

mitotic cytokinesis (biological process, GO:0000281)
- EB1: involved in, IMP PMID:27859890
- GL50803_005358: involved in, IDA PMID:17964578
- kin-13: involved in, IMP PMID:17766466

mitotic cytokinetic process (biological process, GO:1902410)
- plk: involved in, IMP PMID:33789729
- GL50803_00114218: involved in, IMP PMID:30318753
- GL50803_0012057: involved in, IMP PMID:30318753
- GL50803_0017429: involved in, IMP PMID:30318753

mitotic nuclear division (biological process, GO:0140014)
- EB1: involved in, IGI with UniProtKB:P40013 PMID:18590831; involved in, IGI with UniProtKB:P40013 PMID:24828878
- plk: involved in, IMP PMID:33789729
- GL50803_005358: involved in, IDA PMID:17964578

mitotic spindle microtubule depolymerization (biological process, GO:1990755)
- kin-13: involved in, IMP PMID:17766466

mitotic spindle organization (biological process, GO:0007052)
- GL50803_005358: involved in, IDA PMID:17964578

motile cilium assembly (biological process, GO:0044458)
- GL50803_00114218: involved in, IMP PMID:30318753
- GL50803_0012057: involved in, IMP PMID:30318753
- GL50803_0017429: involved in, IMP PMID:30318753

negative regulation of motile cilium assembly (biological process, GO:1905504)
- plk: involved in, IGI with UniProtKB:Q969B0 PMID:35772734; involved in, IMP PMID:33789729

negative regulation of protein polyglycylation (biological process, GO:1903345)
- GL50803_008407 (Aminoacyl-histidine dipeptidase): involved in, IDA PMID:21135098

plus-end specific microtubule depolymerization (biological process, GO:0070462)
- kin-13: involved in, IDA PMID:31855176

positive regulation of cell cycle checkpoint (biological process, GO:1901978)
- plk: involved in, IMP PMID:33789729

positive regulation of cytoskeleton organization (biological process, GO:0051495)
- GL50803_006430: involved in, IMP PMID:28932813

positive regulation of gene expression (biological process, GO:0010628)
- GL50803_0015106: involved in, IEP PMID:31672613

positive regulation of protein polyglycylation (biological process, GO:1903346)
- GL50803_008456: involved in, IDA PMID:21135098

protein homotetramerization (biological process, GO:0051289)
- GL50803_006430: involved in, IDA PMID:24658679

protein homotrimerization (biological process, GO:0070207)
- GL50803_006430: involved in, IDA PMID:24658679

protein localization to microtubule (biological process, GO:0035372)
- EB1: involved in, IDA PMID:17766466

regulation of cell cycle (biological process, GO:0051726)
- GL50803_005358: involved in, IDA PMID:17964578

regulation of cytokinesis (biological process, GO:0032465)
- GL50803_005358: involved in, IDA PMID:17964578

regulation of microtubule cytoskeleton organization (biological process, GO:0070507)
- EB1: involved in, IMP PMID:24828878

regulation of microtubule depolymerization (biological process, GO:0031114)
- plk: involved in, IGI with UniProtKB:Q969B0 PMID:35772734

regulation of nucleus size (biological process, GO:0097298)
- GL50803_006430: involved in, IMP PMID:28932813

symbiont-mediated disruption of host cell-cell adhesion (biological process, GO:0141023)
- GL50803_0014019 (Cathepsin B): involved in, EXP PMID:29571981

transport along microtubule (biological process, GO:0010970)
- kin-2b: involved in, IC PMID:18463165

Organism: Giardia lamblia ATCC 50803
